# DOTHIEPIN

Organism: Homo sapiens
Source: Harmonizome dataset DGIdb Drug Targets 2026
Set type: drug
Association: protein-drug associations by data aggregation and curation
Measurement: association by data aggregation

Genes (8):
- SLC6A4 (solute carrier family 6 member 4)
- SLC6A2 (solute carrier family 6 member 2)
- CHRM5 (cholinergic receptor muscarinic 5)
- CHRM4 (cholinergic receptor muscarinic 4)
- CHRM2 (cholinergic receptor muscarinic 2)
- CHRM3 (cholinergic receptor muscarinic 3)
- CHRM1 (cholinergic receptor muscarinic 1)
- HRH1 (histamine receptor H1)

Link: https://dgidb.org/results?searchType=drug&searchTerms=DOTHIEPIN
